# PMC10531837__F4

Organism: Homo sapiens
Source: Harmonizome dataset PFOCR Pathway Figure Associations 2024
Set type: pathway
Association: protein-pathway associations extracted from figures in published literature
Measurement: association by literature curation

Phenotype switching in melanoma (Pathway Figure Optical Character Recognition, )

Genes (26):
- AQP1 (aquaporin 1 (Colton blood group))
- AXL (AXL receptor tyrosine kinase)
- DCT (dopachrome tautomerase)
- EGFR (epidermal growth factor receptor)
- FAP (fibroblast activation protein alpha)
- FN1 (fibronectin 1)
- FOXD3 (forkhead box D3)
- IRF4 (interferon regulatory factor 4)
- JUN (Jun proto-oncogene, AP-1 transcription factor subunit)
- MCAM (melanoma cell adhesion molecule)
- MITF (melanocyte inducing transcription factor)
- NGFR (nerve growth factor receptor)
- PAX3 (paired box 3)
- SERPINE1 (serpin family E member 1)
- SNAI1 (snail family transcriptional repressor 1)
- SNAI2 (snail family transcriptional repressor 2)
- SOX10 (SRY-box transcription factor 10)
- SOX2 (SRY-box transcription factor 2)
- SOX5 (SRY-box transcription factor 5)
- SOX6 (SRY-box transcription factor 6)
- SOX9 (SRY-box transcription factor 9)
- TCF4 (transcription factor 4)
- TFAP2B (transcription factor AP-2 beta)
- TWIST1 (twist family bHLH transcription factor 1)
- ZEB1 (zinc finger E-box binding homeobox 1)
- ZEB2 (zinc finger E-box binding homeobox 2)

Study: PMC10531837
Link: https://pfocr.wikipathways.org/figures/PMC10531837__F4.html
